regulation of chromosome organization
Homo sapiens, Harmonizome dataset GO Biological Process Annotations 2015

Any process that modulates the frequency, rate or extent of a process involved in the formation, arrangement of constituent parts, or disassembly of a chromosome. (Gene Ontology, GO_0033044)

Link: http://amigo.geneontology.org/amigo/term/GO:0033044
Set type: biological process

Genes (185):
FLCN, BCOR, ESPL1, TERF2, IL1B, PADI2, CDCA5, BECN1, PIF1, ANAPC7, TINF2, H1-5, TNKS2, MECP2, TRPS1, BUB1B, MTF2, TTK, BCL6, BUB3, JARID2, CTCFL, EID1, SNW1, PYGO2,
CAMK2D, ANAPC11, TPR, KMT2A, SET, CUL3, SART3, OTUB1, ERCC1, CDC16, JDP2, WBP2, APC, ANAPC10, NCOR1, EED, ARRB1, PHF1, TRIP12, MAPK8, ANAPC4, RTF1, UBR5, CHEK1, MAD2L1,
UBE2N, MACROH2A1, PRKD2, SNCA, VEGFA, SPI1, CDC27, KDM3A, TEX14, ANAPC2, ASXL2, KMT2B, MUC1, DPPA2, USP17L2, TET1, FBXO5, TWIST1, MAD1L1, SIN3A, CIT, DNMT3B, NIPBL, ATRX, SKIC8,
NSMCE2, TGFB1, CDK9, TNKS, TLK2, HDAC8, POT1, CDC20, OGT, SREBF1, NOS1, TAF7, AXIN2, ZNF335, MAP1S, RNF4, RB1, PAXIP1, GCG, PLK1, ZNF207, CTNNB1, BUB1, RNF40, GFI1B,
ATG7, MTHFR, CENPF, PTEN, KDM1A, TERF1, DMRTC2, LIF, SNAI2, RUVBL2, TAL1, FOXP3, TADA3, ANAPC5, MAD2L2, RPS6KA4, TERF2IP, SIRT1, UBE2B, BRCA1, RPS6KA5, CSNK2A2, APOBEC1, MAPK3, PRKD1,
ZNHIT1, CDC23, YLPM1, HDAC5, PARP10, ERCC4, UBE2D1, RAPGEF3, SETMAR, PPARGC1A, PAX7, GATA3, TP53, NAP1L2, CCNB1, DHX36, SMC5, CSNK2A1, PHF19, BRD7, SKI, ATM, RNF20, MEN1, PSMG2,
CENPV, WAPL, UBE2E1, LPIN1, IWS1, CTCF, CAMK1, DLGAP5, PAXBP1, SENP6, GATA2, PML, AICDA, NOC2L, PAF1, ACD, MYB, KDM5A, STIL, DNMT1, ARID5A, SUPT6H, ANAPC1, CTBP1, WDHD1,
KLHL22, PAX5, TLK1, MYOCD, UBE2C, ATG5, CDC26, MYC, UCN, CTR9
